Organism: Mus musculus
Source: miEAA, GO Annotations indirect mature

microRNAs (15):
mmu-miR-467f, mmu-miR-466f-3p, mmu-miR-342-3p, mmu-miR-7001-3p, mmu-miR-541-5p, mmu-miR-491-5p, mmu-miR-466q, mmu-miR-669c-3p, mmu-miR-466i-3p, mmu-miR-377-3p, mmu-miR-329-3p, mmu-miR-362-3p, mmu-miR-9-5p, mmu-let-7b-5p, mmu-miR-451a

microRNA set: regulation of lipid biosynthetic process (GO:0046890)
